Organism: Sus scrofa
Source: Gene Ontology annotations
Aspect: cellular component
Evidence codes: IBA biological aspect of ancestor

Genes annotated directly (1):
- PERM1 (PPARGC1 and ESRR induced regulator, muscle 1): part of, IBA

GO term: Noc2p-Noc3p complex
A heterodimer associated with 66S preribosomes; predominantly nucleoplasmic, but also locates to the nucleolus; involved in ribosomal large subunit biogenesis.
Identifier: GO:0030691
Parent terms: is a Noc complex; part of preribosome, large subunit precursor
